Organism: Homo sapiens
Source: miEAA, GO Annotations indirect mature

microRNAs (67):
- hsa-let-7b-5p
- hsa-let-7c-5p
- hsa-let-7e-5p
- hsa-miR-101-3p
- hsa-miR-103a-3p
- hsa-miR-107
- hsa-miR-130a-5p
- hsa-miR-1321
- hsa-miR-15a-5p
- hsa-miR-15b-5p
- hsa-miR-16-5p
- hsa-miR-181a-5p
- hsa-miR-181b-5p
- hsa-miR-181c-5p
- hsa-miR-181d-5p
- hsa-miR-182-3p
- hsa-miR-185-5p
- hsa-miR-195-5p
- hsa-miR-202-3p
- hsa-miR-202-5p
- hsa-miR-216b-3p
- hsa-miR-218-5p
- hsa-miR-23a-3p
- hsa-miR-23b-3p
- hsa-miR-23c
- hsa-miR-2467-3p
- hsa-miR-3159
- hsa-miR-3162-5p
- hsa-miR-329-3p
- hsa-miR-331-3p
- hsa-miR-337-3p
- hsa-miR-34c-3p
- hsa-miR-362-3p
- hsa-miR-377-3p
- hsa-miR-3941
- hsa-miR-424-5p
- hsa-miR-4257
- hsa-miR-4262
- hsa-miR-4306
- hsa-miR-4310
- hsa-miR-4644
- hsa-miR-4666a-5p
- hsa-miR-4698
- hsa-miR-4699-3p
- hsa-miR-4700-3p
- hsa-miR-4739
- hsa-miR-4756-5p
- hsa-miR-4799-5p
- hsa-miR-484
- hsa-miR-497-5p
- hsa-miR-499a-3p
- hsa-miR-499b-3p
- hsa-miR-548az-5p
- hsa-miR-548t-5p
- hsa-miR-586
- hsa-miR-595
- hsa-miR-603
- hsa-miR-664a-3p
- hsa-miR-6760-5p
- hsa-miR-6799-5p
- hsa-miR-6838-5p
- hsa-miR-6888-5p
- hsa-miR-7112-3p
- hsa-miR-7151-3p
- hsa-miR-7157-5p
- hsa-miR-8063
- hsa-miR-922

microRNA set: mRNA cap methyltransferase complex (GO:0031533)
